Curated Gene Ontology annotations of one organism
Evidence codes: ISS sequence or structural similarity

host cell plasma membrane (cellular component, GO:0020002)
- M (Matrix protein): located in, ISS

Organism: Measles virus strain Biken
